Organism: Xenopus laevis
Source: Alliance of Genome Resources disease annotations
Evidence codes: IEA electronic annotation

Associated genes (4):
- arg1.L (arginase 1 L homeolog): marker via orthology, IEA based on ARG1 (Hsa)
- ass1.L (argininosuccinate synthase 1 L homeolog): implicated via orthology, IEA based on ASS1 (Hsa)
- ass1p.S (argininosuccinate synthase 1 pseudogene S homeolog): implicated via orthology, IEA based on ASS1 (Hsa)
- slc25a15.2.L (solute carrier family 25 member 15, gene 2 L homeolog): implicated via orthology, IEA based on SLC25A15 (Hsa)

Further genes annotated to more specific terms (2):
- slc25a13.S (solute carrier family 25 member 13 S homeolog)
- slc25a13.L (solute carrier family 25 member 13 L homeolog)

Disease: citrullinemia
An inherited urea cycle disorder that involves the accumulation of ammonia and other toxic substances in the blood.
Identifier: DOID:9273
Synonyms: argininosuccinic acid synthase deficiency disease; argininosuccinic acid synthetase deficiency; Argininosuccinic Acid Synthetase Deficiency, Complete; Argininosuccinic Acid Synthetase Deficiency Disease; argininosuccinic acid synthetase deficiency disease, partial; argininosuccinic acid synthetase deficiency, partial
Parent terms: is a urea cycle disorder
Child terms with annotated genes: classic citrullinemia (2); Citrullinemia Type 2 (2)
